Organism: Drosophila melanogaster
Source: Gene Ontology annotations
Aspect: biological process
Evidence codes: IDA direct assay

Genes annotated directly (1):
- Su(var)205 (Suppressor of variegation 205): involved in, IDA PMID:20889714

GO term: positive regulation of FACT complex assembly
Any process that activates or increases the frequency, rate or extent of FACT complex assembly.
Identifier: GO:1905646
Synonyms: positive regulation of Facilitates chromatin transcription complex assembly; positive regulation of Facilitates chromatin transcription complex formation; positive regulation of FACT complex formation; up regulation of Facilitates chromatin transcription complex assembly; up regulation of Facilitates chromatin transcription complex formation; up regulation of FACT complex assembly
Parent terms: is a positive regulation of protein-containing complex assembly; is a regulation of FACT complex assembly
Regulates: positively regulates FACT complex assembly
